Organism: Dictyostelium discoideum
Source: Gene Ontology annotations
Aspect: biological process
Evidence codes: IBA biological aspect of ancestor; IDA direct assay; IEA electronic annotation; IMP mutant phenotype

Genes annotated directly (19):
- psmB2 (20S proteasome subunit beta-2): involved in, IDA PMID:8130037; IEA
- psmA5 (20S proteasome subunit alpha-5): involved in, IDA PMID:8130037; IEA
- ate1 (hypothetical protein): involved in, IBA
- psmB7 (20S proteasome subunit beta-7): involved in, IDA PMID:8130037; IEA
- psmA3 (20S proteasome subunit C8): involved in, IDA PMID:8130037; IEA
- DDB_G0269282 (hypothetical protein): involved in, IEA
- psmB5 (20S proteasome subunit beta-5): involved in, IDA PMID:8130037; IEA
- psmB4-2 (20S proteasome subunit alpha-4): involved in, IDA PMID:8130037; IEA
- ufd1 (ubiquitin fusion degradation protein UFD1 family protein): involved in, IEA
- psmB1 (20S proteasome subunit beta-1): involved in, IDA PMID:8130037; IEA
- psmA7 (20S proteasome subunit alpha-7): involved in, IDA PMID:8130037; IEA
- psmB6 (20S proteasome subunit beta-6): involved in, IDA PMID:8130037; IEA
- psmB3 (20S proteasome subunit beta-3): involved in, IDA PMID:8130037; IEA
- psmA4 (20S proteasome subunit alpha-4): involved in, IDA PMID:8130037; IEA
- psmA1 (20S proteasome subunit C2): involved in, IDA PMID:8130037; IEA
- psmB4-1 (20S proteasome subunit beta-4): involved in, IDA PMID:8130037; IEA
- psmA6 (20S proteasome subunit alpha-6): involved in, IDA PMID:8130037; IEA
- cln5 (hypothetical protein): acts upstream of or within, IMP PMID:36437924
- psmA2 (20S proteasome subunit alpha-2): involved in, IDA PMID:8130037; IEA

Further genes annotated to more specific terms (141):
DDB_G0283017, DDB_G0274961, fpaB-2, cdc20, anapc10, anapc1, DDB_G0287221, DDB_G0293498, npl4, psmC2, DDB_G0278441, psmC4, DDB_G0281369, derl1, atg12, DDB_G0272975, nosA, DDB_G0282185, DDB_G0287847, DDB_G0280895, ascc3, DDB_G0269430, cnxA, psmD8-1, rad6,
DDB_G0285333, DDB_G0272202, DDB_G0269432, anapc2, DDB_G0268754, psmD7, DDB_G0290985, DDB_G0280089, psmD8-2, DDB_G0288093, DDB_G0284391, DDB_G0270552, crtA, cdc26, wdr23, rnf160, mip1-1, DDB_G0292128, ube2w, psmD6, DDB_G0276047, DDB_G0272983, DDB_G0271726, anapc11, mip1-2,
DDB_G0282241, anapc5, culD, psmD14, DDB_G0289583, psmC5, DDB_G0282215, DDB_G0278979, DDB_G0291003, ercc8, DDB_G0283893, DDB_G0284889, DDB_G0288453, DDB_G0291259, DDB_G0287799, tipD, DDB_G0285177, DDB_G0292780, DDB_G0284395, DDB_G0288345, derl2, DDB_G0276445, DDB_G0288313, maea, ube2c,
usp14, DDB_G0294380, DDB_G0292918, psmD2, DDB_G0278501, fpaB-1, DDB_G0275851, DDB_G0277787, yod1, DDB_G0278671, DDB_G0287543, DDB_G0272214, psmE4, psmD1, DDB_G0279425, DDB_G0287859, DDB_G0284393, culC, grp94, DDB_G0283475, psmF1, psmC6, psmD4, DDB_G0280423, DDB_G0286511,
DDB_G0270358, DDB_G0274829, repE, DDB_G0276529, atg5, DDB_G0269022, DDB_G0292302, DDB_G0270568, DDB_G0277051, DDB_G0291612, anapc8, anapc6, DDB_G0288007, rcbA, DDB_G0268536, DDB_G0292428, DDB_G0285705, DDB_G0284969, rnf10, DDB_G0277573, DDB_G0287415, cdh1, ascc2, DDB_G0279421, psmC3,
DDB_G0269884, DDB_G0268746, DDB_G0279265, psmC1, DDB_G0283971, fpaA, atg9, culE, armc8, anapc3, culA, DDB_G0288473, anapc4, DDB_G0275557, DDB_G0282845, culB

GO term: proteasomal protein catabolic process
The chemical reactions and pathways resulting in the breakdown of a protein or peptide by hydrolysis of its peptide bonds that is mediated by the proteasome.
Identifier: GO:0010498
Synonyms: proteasome-mediated protein catabolic process; proteasome-mediated protein catabolism
Parent terms: is a protein catabolic process
Child terms with annotated genes: proteasomal ubiquitin-independent protein catabolic process (1); ERAD pathway (42); proteasome-mediated ubiquitin-dependent protein catabolic process (121)
